PDGFR-beta signaling pathway
Rattus norvegicus, NCI-Nature Pathway Interaction Database, Enrichment Map gene sets

Note: members projected from human orthologs

Genes (115):
Abi1, Abl1, Actn4, Actr2, Actr3, Afdn, Arap1, Arhgap35, Arhgdia, Arpc1b, Arpc2, Arpc3, Arpc4, Arpc5, Baiap2, Bcar1, Blk, Braf, Brk1, Cbl, Crk, Csk, Cttn, Dnm2, Dok1,
Eif2ak2, Elk1, Eps8, Fgr, Fos, Fyn, Gab1, Grb10, Grb2, Hck, Hras, Iqgap1, Itgav, Jak2, Jun, Jund, Kras, Lck, Lrp1, Lyn, Map2k1, Map2k2, Map2k4, Map2k7, Mapk1,
Mapk10, Mapk3, Mapk8, Mapk9, Myc, Myocd, Nck1, Nck2, Nckap1, Nherf1, Nherf2, Nras, Pak1, Pdgfb, Pdgfrb, Pik3cb, Pik3cg, Pik3r1, Pik3r6, Pin1, Pla2g4a, Plcg1, Ppp2ca, Ppp2r1a, Ppp2r2b,
Prkca, Prkcd, Prkce, Pten, Ptpn1, Ptpn11, Ptpn2, Ptprj, Rab4a, Rab5a, Rac1, Raf1, Rap1a, Rap1b, Rasa1, Rhoa, Rps6ka3, S1pr1, Sfn, Shc1, Sipa1, Sla, Sos1, Sphk1, Src,
Srf, Stat1, Stat3, Stat5a, Stat5b, Tagln, Usp6nl, Vav2, Wasf2, Yes1, Ywhab, Ywhae, Ywhag, Ywhah, Ywhaz
